GO term: cellular response to molecule of bacterial origin
Species: Macaca mulatta
Database: Gene Ontology annotations
Description: Any process that results in a change in state or activity of a cell (in terms of movement, secretion, enzyme production, gene expression, etc.) as a result of a stimulus by molecules of bacterial origin such as peptides derived from bacterial flagellin.
Identifier: GO:0071219
Synonyms: cellular response to bacteria associated molecule; cellular response to bacterial associated molecule; cellular response to bacterium associated molecule
Parent terms: is a response to molecule of bacterial origin; is a cellular response to biotic stimulus
Child terms with annotated genes: cellular response to bacterial lipoprotein (6); cellular response to lipopolysaccharide (100); cellular response to lipoteichoic acid (3); cellular response to peptidoglycan (3)
Aspect: biological process
Evidence codes: IEA electronic annotation

Genes annotated directly: involved in, IEA (6):
- AHR (aryl hydrocarbon receptor)
- CD14 (CD14 molecule)
- CYRIB (CYFIP related Rac1 interactor B)
- FZD5 (frizzled class receptor 5)
- NR1I2 (nuclear receptor subfamily 1 group I member 2)
- WNT5A (Wnt family member 5A)

Further genes annotated to more specific terms (106):
ABCA1, ACOD1, ADAM9, AKAP8, ANKRD1, AXL, BCL10, BPI, CACTIN, CCL27, CCL28, CCR5, CD180, CD200, CD36, CD6, CDC73, CHMP5, CTR9, CTSG, CX3CR1, CXCL10, CXCL13, CXCL6, CXCL8,
CXCL9, DAB2IP, GFI1, GSK3B, HAVCR2, HMGB2, IL10, IL18, IL1A, IL1B, IL36A, IL36B, IL36G, IL36RN, IL37, IL38, IRAK1, IRAK2, IRAK3, IRAK4, IRF5, JAK2, LBP, LDOC1, LOC701946,
LY96, MALT1, MAPK14, MMP8, MTDH, NFKB1, NFKBIB, NFKBIL1, NLRP3, NLRP7, NOD2, NR1D1, NR1H3, NR1H4, NUGGC, NXPE3, PAF1, PDCD4, PF4, PF4V1, PLAA, PLCG2, PLSCR3, PLSCR4, PPBP,
PPM1E, PYCARD, RARA, RELA, RHOA, SBNO2, SERPINE1, SHPK, SPI1, STAP1, STAT1, TICAM1, TLR1, TLR10, TLR2, TLR4, TLR6, TNFAIP3, TNFRSF1A, TNFRSF1B, TNFSF4, TNIP1, TNIP2, TNIP3, TRAF6,
TREM2, TRIM41, VIM, XBP1, ZC3H12A, ZFP36
